Organism: Homo sapiens
Source: DSigDB
Evidence: Therapeutic Target Database

Inhibitor (4):
- NPY1R (neuropeptide Y receptor Y1)
- NPY2R (neuropeptide Y receptor Y2)
- NPY4R (neuropeptide Y receptor Y4)
- NPY4R2 (neuropeptide Y receptor Y4-2)

Compound: CHEMBL436493
